M.vrpaap
Caenorhabditis elegans, WormBase anatomy annotations

post-embryonic cell of pedigree M.vrpaap

Identifier: WBbt:0007201
Parent terms: is a post-embryonic cell

Genes expressed here (2):
- scc-1 (Sister chromatid cohesion protein 1): WBPaper00005937
- sem-2 (Transcription factor sem-2): WBPaper00038130
